# PRC1

Organism: Homo sapiens
Source: Harmonizome dataset NURSA Protein-Protein Interactions
Set type: interacting protein
Association: protein-protein associations by co-occurrence of proteins in complexes recovered using IP-MS
Measurement: protein complex by immuno-precipitation followed by mass spectrometry

protein regulator of cytokinesis 1. This gene encodes a protein that is involved in cytokinesis. The protein is present at high levels during the S and G2/M phases of mitosis but its levels drop dramatically when the cell exits mitosis and enters the G1 phase. It is located in the nucleus during interphase, becomes associated with mitotic spindles in a highly dynamic manner during mitosis, and localizes to the cell mid-body during cytokinesis. This protein has been shown to be a substrate of several cyclin-dependent kinases (CDKs). It is necessary for polarizing parallel microtubules and concentrating the factors responsible for contractile ring assembly. Alternative splicing results in multiple transcript variants. [provided by RefSeq, Jun 2012] (NCBI Entrez Gene Database, 9055)

Genes (1):
- ATAD5 (ATPase family AAA domain containing 5)

Link: http://www.ncbi.nlm.nih.gov/gene/9055
